GO term: peptidyl-glutamate ADP-deribosylation
Species: Xenopus laevis
Database: Gene Ontology annotations
Description: The removal of ADP-ribose from ADP-ribosylglutamate.
Identifier: GO:0140291
Parent terms: is a protein de-ADP-ribosylation
Aspect: biological process
Evidence codes: ISS sequence or structural similarity

Genes annotated directly (1):
- macrod2.S (MACRO domain containing 2 S homeolog): acts upstream of or within, ISS
